Organism: Xenopus laevis
Source: Alliance of Genome Resources disease annotations
Evidence codes: IEA electronic annotation

Associated genes (2):
- qrich2.S (glutamine rich 2 S homeolog): implicated via orthology, IEA based on QRICH2 (Hsa)
- qrich2.L (glutamine rich 2 L homeolog): implicated via orthology, IEA based on QRICH2 (Hsa)

Disease: spermatogenic failure 35
A spermatogenic failure characterized by multiple morphologic abnormalities of the flagella resulting in severely impaired sperm motility and infertility that has material basis in homozygous or compound heterozygous mutation in the QRICH2 gene on chromosome 17q25.1.
Identifier: DOID:0111914
Synonyms: QRICH2-RELATED CONDITION; SPGF35
Parent terms: is a autosomal recessive disease; is a spermatogenic failure
